Organism: Homo sapiens
Source: miEAA, miRWalk GO mature

microRNAs (45):
hsa-miR-320a-3p, hsa-miR-7-5p, hsa-let-7f-5p, hsa-miR-15b-5p, hsa-miR-215-5p, hsa-miR-30a-5p, hsa-miR-93-3p, hsa-miR-32-5p, hsa-miR-615-3p, hsa-miR-101-3p, hsa-miR-214-3p, hsa-miR-186-5p, hsa-miR-122-5p, hsa-miR-29a-3p, hsa-miR-221-3p, hsa-miR-124-3p, hsa-miR-125a-5p, hsa-miR-17-5p, hsa-miR-216a-5p, hsa-miR-608, hsa-miR-27a-3p, hsa-miR-484, hsa-miR-18a-5p, hsa-miR-98-5p, hsa-miR-137-3p,
hsa-miR-191-5p, hsa-miR-335-5p, hsa-miR-1-3p, hsa-miR-29c-3p, hsa-miR-106b-5p, hsa-let-7b-5p, hsa-miR-93-5p, hsa-miR-455-3p, hsa-miR-330-3p, hsa-miR-224-5p, hsa-miR-375-3p, hsa-miR-182-5p, hsa-miR-185-5p, hsa-miR-29b-3p, hsa-miR-324-3p, hsa-let-7e-5p, hsa-miR-192-5p, hsa-miR-34a-5p, hsa-miR-744-5p, hsa-miR-195-5p

microRNA set: GO0046847 filopodium assembly
